Organism: Homo sapiens
Source: Enrichr library Rummagene signatures
Set type: gene sets mined from supplementary tables of open-access papers
Resource: https://rummagene.com/

Labelled down (369):
AAAS AAMP ABR ABRACL ABT1 ACSL4 ACTL6A ACTR10 ADGRL2 ADI1 AFG3L2 AHCTF1 AK4 AK4P3 AKAP13 AP2A2 AP3B1 AP3D1 APOBEC3B APOBEC3D APOBEC3F APOBEC3G APOBEC3H APOOL APPL1
ARFGAP2 ARFGAP3 ARFIP1 ARFIP2 ARHGEF1 ARHGEF10 ASF1B ASH1L ASH2L AURKA AURKB BABAM1 BCAP31 BCAT2 BID BMS1 BPNT2 BUB1B BZW2 CA13 CACTIN CALD1 CAPZA1 CAPZB CBFB
CBS CCDC22 CCDC50 CCDC93 CCN1 CD2AP CDC20 CDC40 CDCA2 CERS2 CFAP298 CFDP1 CGGBP1 CHMP7 CIAPIN1 CLASP1 CNOT2 COL1A2 COMMD3 COQ9 CPSF1 CPSF2 CRNKL1 CTCF CTNNA2
CTTNBP2NL CXCL5 CXCL6 DCAF7 DCUN1D1 DDX50 DHFR DHFR2 DHX16 DHX29 DHX36 DIAPH2 DNAAF5 DNAJC13 DNAJC8 DNMT1 DOCK7 DSG2 DUT ECD EED EEF1E1 EHD4 EIF2B5 EIF3E
EIF3F EIF3L ELP1 ELP3 EMC4 ERCC2 EXOSC10 EXOSC2 EXOSC6 EXOSC7 EXOSC8 EXOSC9 FADS2 FAT1 FGF1 FGF2 FKBP14 FMR1 FN1 FNTA FSD1 GALK1 GALK2 GATAD2B GBF1
GFUS GMDS GMPPA GOLGA2 GSDMD GSPT2 GSTO1 HDAC1 HDGFL2 HEBP2 HGS HMGB2 HNRNPL HPDL HS1BP3 HSPA4L HTATSF1 IGFBP3 IKBKG IL1RAP INTS3 KARS1 KDM3B KIF14 KIF15
KIF1C KIF4A KIF4B KLC2 KRR1 LAMTOR3 LAS1L LIN7C LSG1 LSM7 LUC7L3 LUZP1 LZIC MAD1L1 MAGED1 MAPK14 MAT2B MCAT MED1 MFAP1 MFF MFN2 MKI67 MLF2 MLPH
MMP14 MOB4 MPG MPZL1 MRC2 MRPL24 MRPL4 MRPL41 MRPL48 MRPL49 MRPS24 MTOR MYH10 MYH14 NAA35 NAP1L4 NCAPH NCK1 NCKIPSD NDC80 NECAP2 NFATC2IP NFKB2 NFYB NGDN
NMD3 NOSIP NOTCH2 NPM3 NUP155 NUP58 NUSAP1 NVL OCRL OGA OSBPL8 OSBPL9 OTULIN PACSIN3 PAK2 PAPSS2 PAWR PBK PCBD1 PCCA PDE1C PDK1 PDLIM2 PDS5A PDS5B
PGM2 PGM3 PLAU PLOD2 PMM2 POLD1 POLD2 PPP1R11 PPP1R13L PREB PRIM2 PRKAR1A PRNP PRSS23 PSMD14 PTK7 PTPN1 PURA PUS7 PXN RABGAP1 RAD23A RAI14 RALB RBM17
RBM25 RBM3 RBM34 RCC2 REXO2 RFC1 RFC2 RHOT2 RIF1 RIOK1 RNASEH2A RNASEH2C RNF20 RNF40 ROCK2 ROMO1 RPL21 RPL22 RPL27 RPL28 RPL34 RPL37A RPL37AP8 RPL7A RPRD1B
RPUSD2 RRAS RSL24D1 RSRC2 RUVBL2 SAMD4A SAMHD1 SCAF11 SCLY SDE2 SENP3 SHMT1 SKIC2 SKIC3 SLC2A1 SMARCB1 SMC2 SMCHD1 SMNDC1 SNRPC SNX5 SPATS2L SREK1 SRSF11 STAT1
STK10 STK3 STRN3 SUCLG2 SUGT1 SURF6 SWAP70 SYAP1 SYMPK SYNM TAB1 TAF7 TAX1BP3 TBCD TBL1XR1 TENM2 TENT4B THOC1 THOC2 THOC5 THOC6 TLN1 TMEM165 TMEM263 TMX2
TPD52 TPD52L2 TPM3 TPM4 TRA2A TSEN34 TSNAX TSR2 TTC1 TXNDC9 TYMS U2SURP UBAP2 UBE2G2 UBE2I UBE2T UBE2V2 UBE4A UBLCP1 UTP18 UTP3 UTP6 VAMP7 VARS1 VASP
VIRMA VLDLR VRK1 WASF2 WBP11 WDHD1 WDR18 WDR26 WDR3 XAB2 XPNPEP1 YAP1 YES1 ZC3HAV1 ZDHHC5 ZFP91 ZNF281 ZNF384 ZRANB2

Gene set: PMC8050329-41467 2021 22254 MOESM5 ESM.xlsx-Protein Down Upon ELP3 Depl-Name
Study: PMC8050329
